# hexosyltransferase activity

Organism: Homo sapiens
Source: Harmonizome dataset GO Molecular Function Annotations 2023
Set type: molecular function
Association: gene-molecular function associations from curated gene annotations
Measurement: association by literature curation

Catalysis of the transfer of a hexosyl group from one compound (donor) to another (acceptor). (Gene Ontology, GO_0016758)

Genes (97):
UGT2B17, A4GALT, PIGZ, UGT3A2, B4GALT3, B4GALT6, UGT2B15, B4GALNT2, HYAL1, GCNT2, ALG1L2, GCNT3, GCNT7, B4GALT7, POMT1, B4GALT5, A4GNT, B4GALNT4, CSGALNACT1, UGT3A1, TMTC1, UGT2B7, POGLUT1, FUT4, MGAT4A,
UGT1A4, TMTC2, FUT3, ALG5, B4GALNT3, DPY19L2, HAS3, ALG1, B3GAT3, GBA2, DPY19L4, POMGNT2, ALG12, LARGE2, PIGM, UGT2A1, FUT9, DPY19L2P2, HEXB, EXT2, EXT1, UGT1A8, GCNT4, FUT5, B4GALT2,
FUT2, GBA1, FUT7, UGT1A7, PIGV, UGT1A6, B3GNT1, EXTL1, MGAT4C, MGAT4B, POGLUT3, HAS1, UGT1A10, PIGB, TMTC4, DPY19L1, MGAT1, GYG1, FUT6, POGLUT2, MGAT4D, UGT2B28, UGT2A2, TMTC3, UGT2A3,
CSGALNACT2, ALG6, HEXA, UGT1A9, B3GALNT2, AGL, B4GALT1, MTAP, DPY19L3, POMT2, B4GALT4, B3GNT7, FUT1, POMGNT1, UGT2B10, GBE1, OGT, LARGE1, B3GLCT, POFUT1, UGT2B4, HAS2

Link: http://amigo.geneontology.org/amigo/term/GO:0016758
